Organism: Homo sapiens
Source: Harmonizome dataset GO Biological Process Annotations 2023
Set type: biological process
Association: gene-biological process associations from curated gene annotations
Measurement: association by literature curation

Genes (75):
AIF1 AMH ANXA1 BCL2 BST1 CCDC88B CCL19 CCL5 CD1D CD209 CD274 CD276 CD28 CD320 CD38 CD3E CD40 CD40LG CD46 CD6 CD70 CD74 CD80 CD81 CD86
CHRNB2 CLCF1 CLECL1 EPHB2 FCGR3A FCRL3 FGF10 GPR183 HLA-DMB HLA-DPA1 HLA-E IL12A IL12B IL15 IL18 IL1B IL2 IL21 IL23A IL23R IL4 IL6 IL6ST IL7 IRS2
JAK2 LEP LILRB2 MEF2C NCK1 NCK2 NCKAP1L NFATC2 PDCD1LG2 PNP PTPRC SASH3 SLC7A1 TFRC TIRAP TLR9 TNFRSF13C TNFRSF4 TNFSF13B TYK2 VAV3 VCAM1 ZNF335 ZP3 ZP4

Set: positive regulation of lymphocyte proliferation
Any process that activates or increases the rate or extent of lymphocyte proliferation. (Gene Ontology, GO_0050671)
Link: http://amigo.geneontology.org/amigo/term/GO_0050671
